Transcription factor: ZKSCAN1 (zinc finger with KRAB and SCAN domains 1)
Species: Homo sapiens
Database: ChEA3 tissue library, circulatory
Content: genes co-expressed with the factor in samples of this tissue

Co-expressed genes (300):
BTBD7, FNDC3A, LRRC37A16P, RFX7, LEPR, YTHDC2, NFIB, DCAF10, TTC3, TBC1D5, RALGAPA2, RAB30, LCORL, PHKB, TTC28, BKGD, STOM, IRAK4, TNKS2, DENND5B, ICE2, ZMAT3, RC3H2, BBX, CEP68,
PCMTD1, ZNF423, TIA1, APPBP2, UBXN7, HIP1, KCTD12, SLCO2A1, RABGAP1, MBTD1, EPAS1, CDC42BPA, ZNF510, SP1, PDXDC1, PLSCR4, JCAD, LRP6, IREB2, ZKSCAN8, RUNX1T1, RP11-144C15.2, DDX6, PUM1, WWTR1,
TFPI, GRIK5, MYRIP, CSNK1A1, PPM1D, BPTF, RSF1, SBF2, PCDH17, ZMYM2, MAN1C1, AR, AQP5, ANKRD17, TRIP11, RFC1, EMCN, SLC40A1, CROT, ATRX, DEGS2, GMCL1, ZC3H11A, ERCC4, FCHO2,
ACAD11, GNAQ, ZNF561, RAPGEF5, SLC44A1, TASOR, SULF1, MTMR10, MED13L, BMPR2, ADAMTS18, SRPK2, KLHDC10, TCF12, ELK4, CALCRL, NEK9, DDX17, NCOR1, SNX19, HDAC4, PIK3R3, EEF1A1P29, CCNI, AFF1,
CCSER2, C5orf24, RPS6KA2, NHSL2, ZNF260, PRKD3, GABPA, FHIP2A, ZNF785, ST8SIA6, ZNF770, CEP126, TAF1, EEF1A1P22, WASL, NID1, DIP2A, WDR11, NREP, TMEM245, DPP8, WAC, DSTYK, BRD10, SLC6A6,
RPL7P26, SETD5, PCM1, ACKR4, PEX26, PUM2, FLRT2, PIK3C2B, ZFP3, ZNF532, NSD3, ZBED6, RP11-183G22.1, CPNE5, ZNF148, PPP4R3B, TSPYL3, TCF4, RPL29P12, RP11-680G24.4, TMOD3, ZNF75D, WWC3, CREB1, MYO15B,
MPDZ, RPL36A-HNRNPH2, ARL5A, CDK19, LDB2, EPB41L4A, ADGRG6, ADGRA2, TRIM5, ZNF678, EEF1A1P33, BTF3P12, RHOT1, HMBOX1, NPR1, FXR1, C2CD2, RFK, LIMS1, TMCC1, GTF2I, KBTBD6, KDM5A, FLI1, SH3D19,
FXYD6, EEF1A1P24, GPR146, RPS15AP5, TTC21B, RRM2B, RP11-475C16.1, RPL13P12, GCNT1, KLHL13, SLF2, PBRM1, ARMCX3, RPS4XP22, UBXN4, EPM2AIP1, HNRNPA3P7, FYTTD1, RPL7P11, NYNRIN, LRIG2, ARL5B, MID2, USP51, WSB1,
NNT, KLHL20, CLASP1, RASSF9, PHIP, GRAMD1B, ITSN2, EEF1A1P12, TULP4, AQP1, TLE3, MAN1A2, SPIN1, SLC10A7, HOXA10-HOXA9, ZNF467, AGO4, CAMSAP2, ZNF711, RP11-439L8.2, ZNF322, GFOD1, GAB3, STAU2, CACUL1,
TANC2, VEZF1, HNRNPA1P34, TOGARAM1, RP11-553P9.1, ARFGEF1, ITPR2, AEBP2, ROCK2, NFAT5, MIMS3P, NSD1, RPL3P6, EIF3E, MIB1, ATF2, DCP2, ZNF449, AC016894.1, PDS5B, FGD6, ZBTB26, RPS6KA3, LRCH2, MAP3K1,
ZNF619, APLNR, PHF14, BGN, PLTP, LRRC37A17P, WDR19, DLL1, ELK3, TNKS, ZNF318, KLF3, KIAA1143, SERPINH1P1, SLC35E2B, RP11-296A18.5, ZNF718, EEF1A1P4, ZFP14, RP11-104D3.2, GATA3, EIF4BP2, ERAP1, RP11-159H3.1, RP11-10D7.5,
SBNO1, TTC17, CEP57, ADGRL1, SCAF11, AHCYL2, DYRK1A, CTTNBP2NL, PJA2, CGGBP1, RPL10P1, RPL5P27, RPSAP45, PIKFYVE, XRN1, TBCK, FOXO1, SMAD4, RPL29P3, MLXIP, TTBK2, TRO, DNAJC3, RPL5P18, HS6ST1P1
